GO term: oxalate-CoA ligase activity
Species: Schizosaccharomyces pombe
Database: Gene Ontology annotations
Description: Catalysis of the reaction: ATP + CoA + oxalate = AMP + diphosphate + H+ + oxalyl-CoA.
Identifier: GO:0050203
Parent terms: is a CoA-ligase activity
Aspect: molecular function
Evidence codes: IEA electronic annotation; ISS sequence or structural similarity

Genes annotated directly (1):
- pcs60 (acetyl-CoA ligase): enables, IEA; ISS
